# minor vestibular gland

Organism: Homo sapiens
Source: Harmonizome dataset TISSUES Text-mining Tissue Protein Expression Evidence Scores
Set type: tissue
Association: protein-tissue associations from automated text-mining of biomedical literature
Measurement: association by text-mining

Small mucous glands opening upon the vestibular mucous membrane between the urethral and the vaginal orifice. (BRENDA Tissue and Enzyme Source Ontology, BTO_0003116)

Genes (20):
- KLK3 (kallikrein related peptidase 3)
- ACP3 (acid phosphatase 3)
- UPK3A (uroplakin 3A)
- S100P (S100 calcium binding protein P)
- HSD17B1 (hydroxysteroid 17-beta dehydrogenase 1)
- PAX2 (paired box 2)
- EFNA5 (ephrin A5)
- AMACR (alpha-methylacyl-CoA racemase)
- NDUFAB1 (NADH:ubiquinone oxidoreductase subunit AB1)
- KRT7 (keratin 7)
- PAX8 (paired box 8)
- LTF (lactotransferrin)
- AR (androgen receptor)
- HSD17B6 (hydroxysteroid 17-beta dehydrogenase 6)
- PDE5A (phosphodiesterase 5A)
- GATA3 (GATA binding protein 3)
- CXCR2 (C-X-C motif chemokine receptor 2)
- KRT5 (keratin 5)
- CALCA (calcitonin related polypeptide alpha)
- ENO2 (enolase 2)
